Organism: Aspergillus nidulans FGSC A4
Source: Gene Ontology annotations
Aspect: biological process
Evidence codes: IBA biological aspect of ancestor; IEA electronic annotation

Genes annotated directly (4):
- ANIA_03061 (AAA family ATPase VPS4): involved in, IEA
- ANIA_04406 (putative integral ER membrane protein Scs2): involved in, IEA
- atg1 (serine/threonine protein kinase ATG1): involved in, IBA; IEA
- snf7: involved in, IEA

Genes annotated directly: involved in, IBA (5):
- ANIA_04045 (Spo7-like protein)
- atg11 (autophagy protein ATG11)
- atg2 (protein atg2)
- atg9
- snx4

GO term: reticulophagy
The selective autohagy process in which parts of the endoplasmic reticulum are loaded into autophagosomes, delivered to the vacuole, and degraded in response to changing cellular conditions.
Identifier: GO:0061709
Synonyms: autophagy of the endoplasmic reticulum; autophagy of the ER; endoplasmic reticulum autophagy; ER autophagy; ER-phagy
Parent terms: is a macroautophagy
